Transcription factor: SPIB (Spi-B transcription factor)
Species: Homo sapiens
Database: ChEA3 tissue library, lung
Content: genes co-expressed with the factor in samples of this tissue

Co-expressed genes (300):
DACT3, DDX25, TSPAN10, ANKRD30B, GTF2IRD2, ZNF556, WDR31, SLC28A2, E2F3P2, ZNF500, NUGGC, CHAF1B, RP11-566K19.12, MRPS17P1, ADGRD2, ST8SIA1, ZNF8, GPR137C, SLC24A4, TCF23, C5AR2, ZNF835, EFCAB12, TUBD1, S1PR3,
LASP1NB, ZNF382, C5orf63, C3orf70, PSPN, ZNF383, DDX19A, ICA1L, SLC1A6, DAND5, MARCKSL1P2, TMEM120B, TMEM266, ZFR2, OR7D2, PEX26, DNAL1, GREB1, KIN, HEMK1, NPAP1P3, RP11-570L14.1, NMNAT1, ZNF781, ARGFXP1,
TTI2, ZNF844, FEM1A, PCDHGB8P, ANKS4B, SIAE, OAZ3, AP1M1, RPLP0P2, KIAA0586, OR51E2, H4C1, DBP, FBXO48, FKRP, NPHP1, CNR2, YIPF4, CTD-2369P2.10, NOX5, ZNF3, ZNF674, ZNF90P3, SLC25A45, CCL16,
RASGRP3, CATSPERG, PGPEP1, RP11-586D19.1, ARGFX, TCEANC2, SHF, OSBPL10, PTCH2, ODAPH, TMEM130, AC098614.2, AMT, PGBD4, NKAP, LGR6, MAPK12, PLCD4, RP11-229P13.2, HLCS, NLRP8, CTC-281F24.3, ZNF713, MIGA1, PLEKHJ1,
ZNF284, RTCA, SCLY, H4C9, SEC22A, ZSCAN5A, AKIP1, ZNF850, CA5A, HAMP, ISCA1, CYP1A2, ZNF667, GOLGA8R, ZNF277, TAF8, H4C11, H2BC3, KIF6, GGA1, KY, PLA2G4D, AC111200.2, H3C12, AL354828.1,
ZNF793, NANOG, H3P4, AZU1, ZBTB8B, FRRS1L, GNPTAB, H4C2, ZNF638, CCDC24, ZNF347, SERAC1, PKD1L2, NPFFR1, CACNG8, CTC1, VENTX, ARSG, HINFP, SLC16A10, INPP5B, ANKRD62, ORAI2, SYAP1, XPNPEP3,
NT5DC3, GEMIN6, ZNF891, GSTO2, VTI1A, UQCRHL, PCDHGB6, PLIN5, TEDDM1, H2AC12, XKR5, ADCY2, SLC29A4, ZNF665, ZNF70, DAGLB, SVOP, PCSK7, LRRC57, ZNF527, CDK19, MYH7B, ATP5PD, CELF4, ZSWIM1,
MMS22L, SLC15A1, ZNF431, TRUB2, DISP2, DRC8, ZNF557, TCF7L1, SLC4A8, PPIAL4G, TRMT9B, ZNF99, LYRM7, AACS, MTHFD2P1, FUT2, A1BG, GPALPP1, BLTP3A, PRKN, CEP43, TRIM73, RPS6KA5, GABPB2, H2AC7,
KCNMB1, ACBD7, MICA, SFXN2, ZNF273, NIBAN3, SCAND2P, PIGP, RP11-382D8.5, ZNF623, PAAF1, MAPK9, ZNF200, ZNF506, MYO15A, RP11-354K4.1, VPS50, GFOD2, ZFP14, ZBTB3, RP13-198D9.4, TLCD2, CRX, SLC25A16, ANKRD13D,
RP11-473P24.2, ATP6V0A2, YEATS2, MPLKIP, CDC5L, KCNMB4, XYLT2, CLN3, LGI1, TRIM72, EHMT1, TVP23C, RP11-551L14.4, GCM1, ABRAXAS1, C2orf81, AC110926.4, ZNF321P, ZBTB25, PLEKHD1, ALG9, CDC20B, H3C13, ZNF333, ALG14,
CPEB1, PCDHGA6, CDH7, H4C13, EFCAB11, SLC5A5, AP3B2, SLC51A, RNFT2, MTO1, CYB561A3, ZBTB8A, DNAI4, PCDHB1, RDH13, CPT2, SLC35E3, RAB29, OPRK1, NOS1, MIR9-1HG, ATAD5, ZNF66, GSDMA, ZNF774,
ZNF268, MOBP, ASB18, PPP5D1P, GPR35, EFCAB5, NGRN, ACSL6, ZNF283, SPAG7, MYT1L, CNKSR3, LRRC2, CA6, ZNF587, U91328.2, FLG2, AC002314.4, RP11-111M22.2, RAD51D, RPL7L1, RP11-809N15.3, MCF2L2, TCEANC, ANKS1B
